GO term: cysteine-type exopeptidase activity
Species: Xenopus tropicalis
Database: Gene Ontology annotations
Description: Catalysis of the hydrolysis of C- or N-terminal peptide bonds in a polypeptide chain by a mechanism in which the sulfhydryl group of a cysteine residue at the active center acts as a nucleophile.
Identifier: GO:0070004
Parent terms: is a cysteine-type peptidase activity; is a exopeptidase activity
Child terms with annotated genes: cysteine-type carboxypeptidase activity (3); cysteine-type aminopeptidase activity (1)
Aspect: molecular function
Evidence codes: IEA electronic annotation

Genes annotated directly (3):
- scrn1 (secernin 1): enables, IEA
- scrn2 (secernin 2): enables, IEA
- scrn3 (secernin 3): enables, IEA

Further genes annotated to more specific terms (4):
blmh, ctsz, mindy1, mindy2
